cerebral cortex intermediate zone (part 2 of 3)
Mus musculus, Alliance of Genome Resources curated wild-type expression

Identifier: EMAPA:32712
Parent terms: part of cerebral cortex
Aspect: anatomical structure

Genes expressed here, continued:
- Mfge8: (TS22, RNA in situ) PMID:21873192
- Ddx3x: (TS22, RNA in situ) PMID:34321999
- Arl8b: (TS22, RNA in situ) PMID:34321999
- Nedd4: (TS22, RT-PCR) PMID:21873192
- Pcyt1b (phosphate cytidylyltransferase 1, choline, beta isoform): (TS22, RNA in situ) PMID:34321999
- Src: (TS27, immunohistochemistry) PMID:41173393
- Cog1: (TS22, RNA in situ) PMID:34321999
- Grik2: (TS22, RNA in situ) PMID:34321999
- Cacnb3: (TS22, RNA in situ) PMID:34321999
- Neo1: (TS24, immunohistochemistry) PMID:23457482; (TS23, RNA in situ) PMID:9264410; 1 more
- A130014H13Rik: (TS22, RNA in situ) PMID:34321999
- Nsg2: (TS22, RT-PCR) PMID:21873192; (TS22, RNA in situ) PMID:34321999
- Srgap3: (TS24, RNA in situ) PMID:19137586; (TS22, RNA in situ) PMID:34321999; 2 more
- Id2: (TS24, RNA in situ) PMID:7637581; (TS25, RNA in situ) PMID:8224536; 3 more
- Stx1a: (TS25, immunohistochemistry) PMID:29191246
- Negr1 (neuronal growth regulator 1): (TS22, RNA in situ) PMID:34321999; (TS24, RNA in situ) PMID:34599206
- Pin1: (TS23, immunohistochemistry) PMID:22645310
- Sgpl1: (TS22, RNA in situ) PMID:34321999
- Ppp1r16b: (TS22, RNA in situ) PMID:34321999
- Abr (active BCR-related gene): (TS22, RNA in situ) PMID:34321999
- Daam1: (TS22, RNA in situ) PMID:15464228; (TS24, RNA in situ) PMID:15464228; 1 more
- Tmem177: (TS22, RNA in situ) PMID:34321999
- Flot2: (TS22, immunohistochemistry) PMID:21068336
- Dclk2: (TS22, RNA in situ) PMID:18075264
- Anxa7: (TS24, immunohistochemistry) PMID:15819996
- Srr: (TS24, RNA in situ) PMID:37311798
- Erbin (Erbb2 interacting protein): (TS22, RNA in situ) PMID:21862448
- Ryr1 (ryanodine receptor 1, skeletal muscle): (TS22, immunohistochemistry) PMID:19398467
- Dmbx1: (TS22, RNA in situ) PMID:20436479; (TS24, RNA in situ) PMID:20436479; 1 more
- Lpar6: (TS22, RNA in situ) PMID:34321999
- Apbb2: (TS22, RNA in situ) PMID:34321999
- Prkcg: (TS22, RNA in situ) PMID:34321999
- Cntn2: (TS24, immunohistochemistry) PMID:15892098; (TS24, immunohistochemistry) PMID:8089271; 14 more
- Arpp21: (TS22, RNA in situ) PMID:34321999
- Cacna2d1: (TS22, RNA in situ) PMID:34321999
- Mthfr: (TS22, RNA in situ) PMID:34321999
- Tmem44: (TS22, RNA in situ) PMID:34321999
- Sim1: (TS22, RNA in situ) PMID:20436479; (TS20, RNA in situ) PMID:20436479; 1 more
- Trmt112: (TS24, RNA in situ) PMID:22685353
- Kif2a: (TS25, immunohistochemistry) PMID:28591194; (TS23, immunohistochemistry) PMID:28591194; 1 more
- Lix1: (TS23, RNA in situ) PMID:12638132
- Pard3: (TS22, RNA in situ) PMID:12203721; (TS22, RNA in situ) PMID:34321999
- Npdc1: (TS22, RNA in situ) PMID:34321999
- Cux1: (TS23, immunohistochemistry) PMID:15452856; (TS23, RNA in situ) PMID:15452856; 2 more
- Arhgdia: (TS24, RNA in situ) PMID:16054116
- Cdk4 (cyclin dependent kinase 4): (TS22, RNA in situ) PMID:34321999
- Barhl2: (TS22, RNA in situ) PMID:34321999
- Cdh7: (TS24, RNA in situ) PMID:22102170
- Npr2 (natriuretic peptide receptor 2): (TS22, RNA in situ) PMID:34321999
- Mki67: (TS23, immunohistochemistry) PMID:16766700; (TS23, immunohistochemistry) PMID:16534625; 1 more
- Adam17: (TS22, immunohistochemistry) PMID:23755270; (TS23, immunohistochemistry) PMID:23755270; 2 more
- Atcay: (TS22, RNA in situ) PMID:34321999
- Hs3st2: (TS24, RNA in situ) PMID:15944372
- Hectd4: (TS22, RNA in situ) PMID:34321999
- Bsg: (TS21, RNA in situ) PMID:9572580
- Vax1: (TS20, RNA in situ) PMID:20436479; (TS22, RNA in situ) PMID:20436479; 1 more
- Lhx1os (LIM homeobox 1, opposite strand): (TS22, RNA in situ) PMID:20436479; (TS20, RNA in situ) PMID:20436479; 1 more
- Ncam1: (TS26, immunohistochemistry) PMID:9106466; (TS26, immunohistochemistry) PMID:1723996; 3 more
- Fyn: (TS27, immunohistochemistry) PMID:41173393; (TS22, RNA in situ) PMID:34321999
- Pak2: (TS23, immunohistochemistry) PMID:19819308; (TS22, immunohistochemistry) PMID:19819308; 1 more
- Stk25: (TS23, immunohistochemistry) PMID:34518307
- Rpl13: (TS22, RNA in situ) PMID:34321999
- Foxd1: (TS24, RNA in situ) PMID:20436479; (TS22, RNA in situ) PMID:20436479; 1 more
- Dlk1 (delta like non-canonical Notch ligand 1): (TS24, RNA in situ) PMID:20436479; (TS20, RNA in situ) PMID:20436479; 1 more
- 9330159F19Rik: (TS22, RNA in situ) PMID:34321999
- Mapk8ip2: (TS22, RNA in situ) PMID:34321999
- Prnp: (TS24, immunohistochemistry) PMID:19760599; (TS22, RNA in situ) PMID:34321999
- Cxadr (coxsackie virus and adenovirus receptor): (TS22, RNA in situ) PMID:34321999
- Fbxl5 (F-box and leucine-rich repeat protein 5): (TS22, RNA in situ) PMID:34321999
- Ranbp1: (TS24, immunohistochemistry) PMID:14614146
- Bmpr1a: (TS22, RNA in situ) PMID:34321999
- Baz1b: (TS22, RNA in situ) PMID:30186101; (TS22, RNA in situ) PMID:34321999
- Prdm5: (TS22, RNA in situ) PMID:34321999
- Thsd4: (TS22, RNA in situ) PMID:20436479; (TS24, RNA in situ) PMID:20436479; 1 more
- Igdcc3: (TS24, RNA in situ) PMID:20436479; (TS20, RNA in situ) PMID:20436479; 1 more
- Neurod2: (TS22, RNA in situ) PMID:34321999
- Ncan: (TS20, RNA in situ) PMID:20436479; (TS22, RNA in situ) PMID:20436479; 1 more
- Kif5c: (TS22, RNA in situ) PMID:34321999
- Lhx6: (TS23, RNA in situ) PMID:10479690; (TS27, immunohistochemistry) PMID:16807322; 8 more
- Prex1: (TS25, RNA in situ) PMID:15858067; (TS22, immunohistochemistry) PMID:15858067; 2 more
- Dcx: (TS22, RNA in situ) PMID:20436479; (TS22, RNA in situ) PMID:11591131; 10 more
- Bdh1: (TS22, RNA in situ) PMID:34321999
- Rbm39: (TS22, RNA in situ) PMID:34321999
- D430019H16Rik: (TS22, RNA in situ) PMID:34321999
- Chchd3: (TS22, RNA in situ) PMID:34321999
- Enah: (TS22, RNA in situ) PMID:34321999
- D16Ertd472e: (TS22, immunohistochemistry) PMID:27404227
- Ulk1: (TS22, RNA in situ) PMID:34321999
- H2ac25: (TS24, RNA in situ) PMID:20436479; (TS22, RNA in situ) PMID:20436479; 2 more
- Fzd2 (frizzled class receptor 2): (TS22, RNA in situ) PMID:34321999
- Podxl: (TS22, RNA in situ) PMID:15661640; (TS24, RNA in situ) PMID:15661640
- Nr2f2: (TS21, RNA in situ) PMID:8804707
- Tspyl2: (TS23, immunohistochemistry) PMID:16374801; (TS20, immunohistochemistry) PMID:16374801
- Map1b: (TS24, immunohistochemistry) PMID:10064880
- Tuba1b: (TS22, RNA in situ) PMID:34321999
- Epha3: (TS24, immunohistochemistry) PMID:15892098; (TS22, RNA in situ) PMID:15892098; 15 more
- Elp5: (TS22, immunohistochemistry) PMID:19185337
- Fxn: (TS24, RNA in situ) PMID:9331900
- Atxn2 (ataxin 2): (TS23, immunohistochemistry) PMID:11471052
- Mrpl24: (TS22, RNA in situ) PMID:34321999
- Ppfia2: (TS22, RNA in situ) PMID:34321999
- Sik1 (salt inducible kinase 1): (TS22, RNA in situ) PMID:34321999
- Psmc1: (TS22, RNA in situ) PMID:34321999
- Tenm2: (TS24, RNA in situ) PMID:20436479; (TS22, RNA in situ) PMID:20436479; 1 more
- Gpr50 (G-protein-coupled receptor 50): (TS24, RNA in situ) PMID:20436479; (TS22, RNA in situ) PMID:20436479; 1 more
- Bmp4: (TS22, RNA in situ) PMID:20436479; (TS20, RNA in situ) PMID:20436479; 1 more
- Senp5 (SUMO/sentrin specific peptidase 5): (TS24, immunohistochemistry) PMID:34988397
- Dlgap4: (TS25, RNA in situ) PMID:35585091; (TS22, immunohistochemistry) PMID:35585091; 5 more
- Nf2: (TS24, immunohistochemistry) PMID:8930405; (TS24, RNA in situ) PMID:8930405
- Pogz: (TS25, immunohistochemistry) PMID:31430754; (TS23, immunohistochemistry) PMID:31430754; 1 more
- Itpk1: (TS22, RNA in situ) PMID:34321999
- Rbfox3: (TS22, immunohistochemistry) PMID:39532536; (TS22, immunohistochemistry) PMID:18509032; 2 more
- Nkx6-1: (TS20, RNA in situ) PMID:20436479; (TS24, RNA in situ) PMID:20436479; 1 more
- Foxj3: (TS26, immunohistochemistry) PMID:41803108; (TS23, immunohistochemistry) PMID:41803108; 4 more
- Dcc: (TS22, immunohistochemistry) PMID:36963389; (TS22, RNA in situ) PMID:34321999
- Tspyl4: (TS22, RNA in situ) PMID:34321999
- Hdac5 (histone deacetylase 5): (TS22, RNA in situ) PMID:34321999; (TS22, RNA in situ) PMID:30186101
- Trp53inp2: (TS21, RNA in situ) PMID:17238154; (TS22, RNA in situ) PMID:34321999
- Celsr3: (TS22, RNA in situ) PMID:34321999; (TS22, RNA in situ) PMID:16487141
- Phactr1: (TS27, immunohistochemistry) PMID:28803787
- Syn2: (TS22, RNA in situ) PMID:34321999
- Snap91: (TS22, RNA in situ) PMID:34321999
- Slc17a6: (TS23, RNA in situ) PMID:17651422; (TS21, RNA in situ) PMID:17651422; 6 more
- Htr4: (TS25, immunohistochemistry) PMID:19998416
- Ap1g1: (TS23, immunohistochemistry) PMID:11591131
- Arid1a: (TS22, RNA in situ) PMID:30186101; (TS22, RNA in situ) PMID:34321999
- Hsd17b12: (TS22, RNA in situ) PMID:34321999
- Abtb1: (TS24, RNA in situ) PMID:15953540
- Kdm5b: (TS22, RNA in situ) PMID:30186101; (TS22, RNA in situ) PMID:34321999
- Bcl7a: (TS22, RNA in situ) PMID:30186101; (TS22, RNA in situ) PMID:34321999
- Smarcd3: (TS22, RNA in situ) PMID:30186101; (TS22, RNA in situ) PMID:34321999
- Flna: (TS22, RNA in situ) PMID:34321999; (TS25, immunohistochemistry) PMID:17145501
- Ankk1: (TS25, immunohistochemistry) PMID:27166167
- Cpt1a: (TS22, RNA in situ) PMID:34321999
- Timeless: (TS25, RNA in situ) PMID:25448545; (TS23, RNA in situ) PMID:25448545
- Rnd3: (TS22, RNA in situ) PMID:34321999
- Kcnn3: (TS22, RNA in situ) PMID:34321999
- Bcl2l1 (BCL2-like 1): (TS20, RNA in situ) PMID:7878471
- Irx5: (TS24, RNA in situ) PMID:20436479; (TS20, RNA in situ) PMID:20436479; 1 more
- Adcyap1: (TS22, RNA in situ) PMID:20436479; (TS20, RNA in situ) PMID:20436479; 1 more
- Slitrk1: (TS22, RNA in situ) PMID:34321999
- Ccdc141: (TS24, immunohistochemistry) PMID:20956536; (TS24, RNA in situ) PMID:20956536
- Nefm: (TS24, immunohistochemistry) PMID:17988629; (TS25, immunohistochemistry) PMID:12950086
- Rtn4: (TS22, RNA in situ) PMID:34321999
- Arhgap15: (TS22, knock-in reporter) PMID:36568982
- Pde9a: (TS22, RNA in situ) PMID:34321999
- Tiam2: (TS25, RNA in situ) PMID:11900975; (TS22, RNA in situ) PMID:34321999
- Nectin3: (TS20, RNA in situ) PMID:20436479; (TS22, RNA in situ) PMID:20436479; 1 more
- Myt1: (TS22, RT-PCR) PMID:21873192; (TS22, RNA in situ) PMID:24214099
- Pcdh19: (TS22, knock-in reporter) PMID:29301106
- Magee1: (TS22, RNA in situ) PMID:34321999
- Pde1c: (TS22, RNA in situ) PMID:34321999
- Stam2: (TS25, knock-in reporter) PMID:22143071; (TS23, knock-in reporter) PMID:22143071; 4 more
- Oma1: (TS22, RNA in situ) PMID:34321999
- Tac2: (TS22, RNA in situ) PMID:34321999
- Shb: (TS22, RNA in situ) PMID:34321999
- Trp53bp1: (TS22, immunohistochemistry) PMID:21734301; (TS22, immunohistochemistry) PMID:26303202; 1 more
- Atp6v0a1: (TS22, RNA in situ) PMID:34321999
- Plagl1: (TS24, RNA in situ) PMID:20436479; (TS22, RNA in situ) PMID:20436479; 1 more
- Cspg4: (TS27, immunohistochemistry) PMID:11329183; (TS25, immunohistochemistry) PMID:11329183; 1 more
- Nde1 (nudE neurodevelopment protein 1): (TS24, immunohistochemistry) PMID:11163258; (TS23, RNA in situ) PMID:11163258
- Fst: (TS20, RNA in situ) PMID:20436479; (TS22, RNA in situ) PMID:20436479; 1 more
- Erc2: (TS22, RNA in situ) PMID:34321999
- Ecpas: (TS22, RNA in situ) PMID:34321999
- Igfbp2: (TS22, RNA in situ) PMID:20436479; (TS24, RNA in situ) PMID:20436479; 1 more
- Hspa5 (heat shock protein family A (Hsp70) member 5): (TS22, RNA in situ) PMID:34321999
- Fhod3: (TS22, RNA in situ) PMID:34321999
- Avp: (TS22, RNA in situ) PMID:20436479; (TS20, RNA in situ) PMID:20436479; 1 more
- Gpm6b: (TS26, immunohistochemistry) PMID:1286213; (TS24, immunohistochemistry) PMID:1286213; 6 more
- Ndrg2: (TS22, RT-PCR) PMID:21873192; (TS22, RNA in situ) PMID:22143493; 1 more
- Sgtb: (TS22, RNA in situ) PMID:34321999
- Hbegf: (TS24, immunohistochemistry) PMID:11684657
- Islr2: (TS20, RNA in situ) PMID:20436479; (TS24, RNA in situ) PMID:20436479; 1 more
- Eif4e (eukaryotic translation initiation factor 4E): (TS22, immunohistochemistry) PMID:25456498
- Gclm (glutamate-cysteine ligase, modifier subunit): (TS24, RNA in situ) PMID:11933164
- Cox7a2l: (TS22, RNA in situ) PMID:34321999
- Col22a1: (TS22, RNA in situ) PMID:20436479; (TS24, RNA in situ) PMID:20436479; 1 more
- Pou2f2: (TS20, RNA in situ) PMID:20436479; (TS24, RNA in situ) PMID:20436479; 1 more
- Ccser1: (TS22, RNA in situ) PMID:34321999
- Wnt3a: (TS20, RNA in situ) PMID:20436479; (TS24, RNA in situ) PMID:20436479; 1 more
- Reln: (TS22, RNA in situ) PMID:25085881; (TS26, RNA in situ) PMID:11050125
- Cttnbp2: (TS22, RNA in situ) PMID:34321999
- Palm: (TS22, RNA in situ) PMID:34321999
- Gfra1: (TS24, RNA in situ) PMID:20436479; (TS22, RNA in situ) PMID:20436479; 1 more
- Ldhb: (TS22, RNA in situ) PMID:34321999
- Bmerb1: (TS25, immunohistochemistry) PMID:25099998; (TS25, RNA in situ) PMID:25099998
- Mapk6: (TS22, RNA in situ) PMID:34321999
- Pxn: (TS24, RNA in situ) PMID:28935710
- Dpy19l1: (TS22, RNA in situ) PMID:22028030; (TS22, immunohistochemistry) PMID:22028030
- Prr36: (TS22, RNA in situ) PMID:34321999
- Zc3h12a: (TS21, immunohistochemistry) PMID:27523618; (TS24, immunohistochemistry) PMID:27523618; 2 more
- Arf4: (TS25, immunohistochemistry) PMID:37848288
- Ap3s1: (TS22, RNA in situ) PMID:34321999
- Nwd1: (TS27, immunohistochemistry) PMID:30004576; (TS24, immunohistochemistry) PMID:30004576
- Aff3: (TS22, RNA in situ) PMID:34321999; (TS26, RNA in situ) PMID:12079280
- Ntrk1: (TS24, RNA in situ) PMID:20436479; (TS20, RNA in situ) PMID:20436479; 1 more
- Acly: (TS22, RNA in situ) PMID:34321999
- Nrp2: (TS22, RNA in situ) PMID:9811588; (TS23, RNA in situ) PMID:9331348; 2 more
- Hbp1: (TS22, RNA in situ) PMID:34321999
- Ap3b2: (TS22, RNA in situ) PMID:34321999
- Cul1 (cullin 1): (TS22, RNA in situ) PMID:34321999
- Ackr3: (TS23, RNA in situ) PMID:20681075
- Tes: (TS22, RNA in situ) PMID:34321999
- Gja1 (gap junction protein, alpha 1): (TS22, immunohistochemistry) PMID:28507509; (TS24, immunohistochemistry) PMID:12638734
- Pou2f1: (TS20, RNA in situ) PMID:23720416; (TS21, RNA in situ) PMID:23720416
- Nacad: (TS22, RNA in situ) PMID:34321999
- Zfp608: (TS22, RT-PCR) PMID:21873192
- Pafah1b3: (TS25, RNA in situ) PMID:22522921
- Fmr1 (fragile X messenger ribonucleoprotein 1): (TS22, RNA in situ) PMID:34321999
- Igf2 (insulin-like growth factor 2): (TS20, RNA in situ) PMID:20436479; (TS24, RNA in situ) PMID:20436479; 1 more
- Rbpms2: (TS20, RNA in situ) PMID:20436479; (TS24, RNA in situ) PMID:20436479; 1 more
- Grik5: (TS22, RNA in situ) PMID:34321999
- Thtpa: (TS22, RNA in situ) PMID:34321999
- Chd3: (TS22, RNA in situ) PMID:30186101; (TS22, RNA in situ) PMID:34321999
- Plppr1: (TS24, RNA in situ) PMID:16144631; (TS26, RNA in situ) PMID:16144631
- Thbs3: (TS22, RNA in situ) PMID:34321999
- Bmi1: (TS22, RNA in situ) PMID:34321999
- Hnrnph2: (TS22, RNA in situ) PMID:34321999
- Sez6: (TS23, RNA in situ) PMID:12351182; (TS20, RNA in situ) PMID:20436479; 3 more
- Bhlhb9: (TS22, RNA in situ) PMID:20436479; (TS20, RNA in situ) PMID:20436479; 1 more
- Fam107a: (TS22, RNA in situ) PMID:20436479; (TS24, RNA in situ) PMID:20436479; 1 more
- Hmgb2: (TS24, RNA in situ) PMID:20436479; (TS22, RNA in situ) PMID:20436479; 1 more
- Sptan1: (TS22, RNA in situ) PMID:34321999
- Cd24a: (TS22, RNA in situ) PMID:34321999
- Slc17a5: (TS23, immunohistochemistry) PMID:16023578; (TS26, immunohistochemistry) PMID:16023578
- Epha5: (TS20, RNA in situ) PMID:20436479; (TS25, RNA in situ) PMID:9221918; 3 more
- Sorl1: (TS22, RNA in situ) PMID:34321999
- Dlx5: (TS20, RNA in situ) PMID:20436479; (TS24, RNA in situ) PMID:20436479; 4 more
- Nedd4l (neural precursor cell expressed, developmentally down-regulated gene 4-like): (TS22, RNA in situ) PMID:34321999
- Nsg1: (TS22, RNA in situ) PMID:34321999
- Grina (glutamate receptor, ionotropic, N-methyl D-aspartate-associated protein 1 (glutamate binding)): (TS22, RNA in situ) PMID:34321999
- Smarca4 (SWI/SNF related, matrix associated, actin dependent regulator of chromatin, subfamily a, member 4): (TS22, RNA in situ) PMID:34321999
- Cap2: (TS22, RNA in situ) PMID:34321999
- Palmd: (TS22, RNA in situ) PMID:34321999
- Nap1l1: (TS24, RNA in situ) PMID:20436479; (TS20, RNA in situ) PMID:20436479; 1 more
- Ints5: (TS20, RNA in situ) PMID:20436479; (TS22, RNA in situ) PMID:20436479; 1 more
- Trak1 (trafficking protein, kinesin binding 1): (TS22, RNA in situ) PMID:34321999
- Pafah1b1: (TS25, RNA in situ) PMID:22522921
- Cdkl3 (cyclin dependent kinase like 3): (TS26, RNA in situ) PMID:20347982; (TS23, RNA in situ) PMID:20347982; 1 more
- Ptms: (TS22, RNA in situ) PMID:34321999
- Crym: (TS24, RNA in situ) PMID:20436479; (TS22, RNA in situ) PMID:20436479; 1 more
- Klf7: (TS22, RNA in situ) PMID:34321999
- Chst15 (carbohydrate sulfotransferase 15): (TS22, RNA in situ) PMID:34321999
- Itm2b: (TS22, RNA in situ) PMID:34321999
- Slc35b4: (TS22, RNA in situ) PMID:21862448
- Flnb (filamin, beta): (TS25, immunohistochemistry) PMID:17145501
- Bend6: (TS22, RT-PCR) PMID:21873192
- Rtn2: (TS22, RNA in situ) PMID:34321999
- Mafb: (TS22, RNA in situ) PMID:34321999
- Inf2: (TS22, RNA in situ) PMID:34321999
- Psme4: (TS22, RNA in situ) PMID:34321999
- Kcnk9: (TS23, RNA in situ) PMID:23236211; (TS25, RNA in situ) PMID:23236211
- Ap1m1: (TS27, RNA in situ) PMID:11591131
- Cep120: (TS22, RNA in situ) PMID:34321999
- Apc2: (TS23, RNA in situ) PMID:15018807
- Bicd1: (TS22, RNA in situ) PMID:34321999
- Rora: (TS22, RNA in situ) PMID:20436479; (TS20, RNA in situ) PMID:20436479; 1 more
- Sh2d4b: (TS22, RNA in situ) PMID:34321999
- Xrcc6: (TS26, immunohistochemistry) PMID:14576192
- Pbrm1: (TS22, RNA in situ) PMID:30186101; (TS22, RNA in situ) PMID:34321999
- Elavl2: (TS22, RNA in situ) PMID:34321999; (TS24, RNA in situ) PMID:21368052
- Cdk5r1: (TS22, RNA in situ) PMID:34321999
- Kif21b: (TS24, RNA in situ) PMID:32415109; (TS26, RNA in situ) PMID:32415109; 2 more
- Ltbp3: (TS22, RNA in situ) PMID:20436479; (TS24, RNA in situ) PMID:20436479; 1 more
- Mtcl3: (TS22, RNA in situ) PMID:34321999
- Itpr1: (TS22, RNA in situ) PMID:34321999; (TS22, RNA in situ) PMID:21862448; 1 more
- Wnt7a: (TS24, RNA in situ) PMID:20436479; (TS22, RNA in situ) PMID:20436479; 1 more
- Dll1: (TS22, RNA in situ) PMID:34321999
- Frs2: (TS22, immunohistochemistry) PMID:19187780; (TS22, RNA in situ) PMID:19187780
- Tagln3 (transgelin 3): (TS22, RNA in situ) PMID:34321999
- Cemip: (TS22, RNA in situ) PMID:34321999
- Ireb2: (TS22, RNA in situ) PMID:34321999
- Tsr3: (TS24, RNA in situ) PMID:20436479; (TS20, RNA in situ) PMID:20436479; 1 more
- Otp: (TS24, RNA in situ) PMID:20436479; (TS20, RNA in situ) PMID:20436479; 1 more
- Nkx6-2: (TS20, RNA in situ) PMID:20436479; (TS24, RNA in situ) PMID:20436479; 1 more
- Calb1: (TS21, immunohistochemistry) PMID:19037081; (TS26, immunohistochemistry) PMID:19037081; 6 more
- Sfrp2: (TS22, RNA in situ) PMID:20436479; (TS20, RNA in situ) PMID:20436479; 1 more
- Auts2: (TS22, RNA in situ) PMID:19948250
- Erbb4: (TS25, immunohistochemistry) PMID:17706960
- Rnasel: (TS22, RNA in situ) PMID:34321999
- Trio: (TS22, RNA in situ) PMID:34321999
- Map3k7: (TS22, RNA in situ) PMID:34321999
- Mageh1: (TS22, RNA in situ) PMID:20436479; (TS20, RNA in situ) PMID:20436479; 1 more
- Ccnd1: (TS24, RNA in situ) PMID:20436479; (TS22, RNA in situ) PMID:20436479; 1 more
- Satb2: (TS22, RNA in situ) PMID:34321999; (TS22, RNA in situ) PMID:21862448; 8 more
- Pak5: (TS22, RNA in situ) PMID:34321999; (TS22, RNA in situ) PMID:18509032
- Zfp462: (TS20, RNA in situ) PMID:20436479; (TS24, RNA in situ) PMID:20436479; 1 more
- Spata13: (TS22, RNA in situ) PMID:20436479; (TS24, RNA in situ) PMID:20436479; 1 more
- Phgdh: (TS23, immunohistochemistry) PMID:27596508
- Vim: (TS24, western) PMID:12223406; (TS22, RNA in situ) PMID:20436479; 2 more
- Rangap1: (TS22, immunohistochemistry) PMID:27717094
- Rcor2: (TS22, RNA in situ) PMID:30186101; (TS22, RNA in situ) PMID:34321999
- Nol3: (TS24, RNA in situ) PMID:20436479; (TS20, RNA in situ) PMID:20436479; 1 more
- Heg1: (TS22, RNA in situ) PMID:34321999; (TS22, RNA in situ) PMID:21862448
- Hs3st1: (TS24, RNA in situ) PMID:15944372; (TS22, RNA in situ) PMID:34321999
- Eomes: (TS24, immunohistochemistry) PMID:29305158; (TS21, immunohistochemistry) PMID:30044992; 8 more
- Rnf38: (TS22, RNA in situ) PMID:34321999
- Gria3: (TS21, immunohistochemistry) PMID:11675124
- Mir124-2hg: (TS22, RNA in situ) PMID:20436479; (TS20, RNA in situ) PMID:20436479; 1 more
- Hnrnpu: (TS22, RT-PCR) PMID:21873192
- Rnd2: (TS22, RNA in situ) PMID:34321999
- Pkm: (TS22, RNA in situ) PMID:34321999
- Vangl2: (TS24, immunohistochemistry) PMID:16962386
- Pik3r3: (TS22, RNA in situ) PMID:34321999
- Ptprd: (TS22, RNA in situ) PMID:34321999
- Map2k6: (TS22, RNA in situ) PMID:34321999
- Cemip2: (TS22, RNA in situ) PMID:20436479; (TS24, RNA in situ) PMID:20436479; 1 more
- Wdr45: (TS23, immunohistochemistry) PMID:34799629; (TS27, immunohistochemistry) PMID:34799629; 1 more
- Ndel1: (TS24, immunohistochemistry) PMID:11163260
- Cck: (TS27, immunohistochemistry) PMID:10920050
- Kdm4b: (TS22, RNA in situ) PMID:30186101; (TS22, RNA in situ) PMID:34321999
- Nhlh1: (TS22, RNA in situ) PMID:21862448; (TS22, RNA in situ) PMID:34321999; 1 more
- Rbfox1: (TS23, immunohistochemistry) PMID:11471052; (TS26, immunohistochemistry) PMID:19564422; 2 more
- Shkbp1: (TS22, RNA in situ) PMID:34321999
- Ssbp2: (TS24, RNA in situ) PMID:20436479; (TS22, RNA in situ) PMID:20436479; 1 more
- Scg3 (secretogranin III): (TS22, RNA in situ) PMID:34321999
- Myt1l (myelin transcription factor 1-like): (TS23, RNA in situ) PMID:9130664; (TS25, RNA in situ) PMID:9130664; 2 more
- Zfp811: (TS22, RNA in situ) PMID:34321999
- Hnrnpa1: (TS22, RNA in situ) PMID:34321999
- Septin5: (TS22, RNA in situ) PMID:34321999
- Kmt5b: (TS23, RNA in situ) PMID:36897941; (TS24, RNA in situ) PMID:36897941
- Lfng: (TS24, RNA in situ) PMID:10675782
- Dgkz: (TS22, RNA in situ) PMID:34321999
- Cilk1: (TS22, RNA in situ) PMID:29539279
- L1cam: (TS22, immunohistochemistry) PMID:11714688; (TS22, immunohistochemistry) PMID:36963389; 10 more
- Arf5: (TS25, immunohistochemistry) PMID:37848288
- Cdkn1b: (TS22, RNA in situ) PMID:34321999; (TS22, immunohistochemistry) PMID:28506232; 1 more
- Mir9-2hg: (TS20, RNA in situ) PMID:20436479; (TS24, RNA in situ) PMID:20436479; 1 more
